P02756 N acetylglucosamine metabolism
Homo sapiens, miEAA, miRWalk Pathways mature

microRNAs (14):
- hsa-miR-1-3p
- hsa-miR-101-3p
- hsa-miR-106b-5p
- hsa-miR-122-5p
- hsa-miR-124-3p
- hsa-miR-128-3p
- hsa-miR-149-5p
- hsa-miR-16-5p
- hsa-miR-26b-5p
- hsa-miR-30b-5p
- hsa-miR-32-5p
- hsa-miR-335-5p
- hsa-miR-34a-5p
- hsa-miR-590-3p
